PMC8068315-NIHMS1689264-supplement-3.xlsx-2 LowSel Down-Gene
Homo sapiens, Enrichr library Rummagene signatures

Study: PMC8068315
Set type: gene sets mined from supplementary tables of open-access papers
Resource: https://rummagene.com/

Labelled down (50):
STK33 CAMK1G SBF2 PRKDC PDPK1 FRK PTPRZ1 GRK5 SSU72 PPP1R17 PRKACA GUCY2D PPP1R15A WEE1 PIP4K2A TSSK2 BMP2K PLPPR2 LTK CHEK1 KDR MTOR PPP1R8 PRKCE TXK
ITK CILK1 NRBP1 CLK2 DSTYK MAP3K19 GRK4 BRAF PASK TRRAP ERBB3 PDPK2P MYO3B NME6 PRKG1 HIPK2 CDK6 SMG1 SRPK1 SCYL3 PTPN23 PRKACB BUB1B GRK3 PTPN9
